# Alveolar pneumocyte Type II, Lung

Organism: Homo sapiens
Source: CellMarker 2.0
Tissue: Lung
Condition: normal

Marker genes (4):
- PGC (progastricsin): experiment (PMID 34876692)
- SFTA3 (surfactant associated 3): experiment (PMID 34876692)
- SFTPC (surfactant protein C): experiment (PMID 34876692)
- WIF1 (Wnt inhibitory factor 1): experiment (PMID 34876692)

Papers: A single-cell transcriptomic landscape of the lungs of patients with COVID-19. Nature cell biology 2021 (PMID 34876692)
